# M line absent

Organism: Caenorhabditis elegans
Source: WormBase phenotype annotations

Animals lack the planar structure within the muscle sarcomere which lies midway within the thick filament (A) band, attaching to the plasma membrane at its base and running up towards the inward surface of the myofilament lattice, compared to control animals (Wormatlas).

Genes whose perturbation gives this phenotype (1):
- unc-89 (Muscle M-line assembly protein unc-89): (allele) WB:WBVar00144017

Identifier: WBPhenotype:0000783
Parent terms: is a M line variant
